Organism: Homo sapiens
Source: Enrichr library huMAP
Set type: proteins that physically interact with the named protein or belong to its complex
Resource: http://proteincomplexes.org/

Genes (64):
BRIX1 CCDC137 CHLSN DDX21 DDX24 DDX27 DDX31 DHX30 DKC1 EBNA1BP2 FTSJ3 FYTTD1 GAR1 GLYR1 GNL3 GTPBP4 GZF1 HERC5 IMP3 KRI1 LARP1 LARP7 LIN28B LLPH LYAR
MOV10 MPHOSPH10 MYBBP1A NIFK NIP7 NKRF NOC3L NOL12 NOP16 NOP53 NSA2 NSD2 POP1 PURA RBM28 RBM34 REXO4 RPF2 RPL15 RPL17 RPL26 RPL26L1 RPS13 RPS24 RRP8
RRP9 RRS1 RSL1D1 SF3B2 SRP72 STAU2 SURF6 TENT4B UPF1 ZC3H8 ZC3HAV1 ZNF512 ZNF771 ZNF808

Gene set: ZNF22
